# ZFP90 (ZFP90 zinc finger protein)

Organism: Homo sapiens
Source: TFLink, small-scale evidence

Targets (2):
- IL2 (interleukin 2): inferred by curator [IntAct_via_DoRothEA]; PMID 23543754, 24234451
- IFNG (interferon gamma): inferred by curator [IntAct_via_DoRothEA]; PMID 23543754, 24234451
